positive regulation of macrophage proliferation
Macaca mulatta, Gene Ontology annotations

Any process that activates or increases the frequency, rate or extent of macrophage proliferation.

Identifier: GO:0120041
Parent terms: is a positive regulation of leukocyte proliferation; is a regulation of macrophage proliferation
Regulates: positively regulates macrophage proliferation
Aspect: biological process
Evidence codes: IEA electronic annotation

Genes annotated directly (2):
- MAPK1 (mitogen-activated protein kinase 1): involved in, IEA
- MAPK3 (mitogen-activated protein kinase 3): involved in, IEA
